Disease: Limited systemic sclerosis
Species: Homo sapiens
Database: Orphanet rare diseases and associated genes
Description: Limited systemic sclerosis (lSSc) (or SSc sine scleroderma) is a subset of systemic sclerosis (SSc) characterized by organ involvement in the absence of fibrosis of the skin.
Identifier: ORPHA:220407
Parent terms: is a Systemic sclerosis

Associated genes (1):
- HLA-DRB1 (major histocompatibility complex, class II, DR beta 1): major susceptibility factor, (not yet assessed)
